Organism: Mus musculus
Source: Enrichr library ChEA 2022
Set type: target genes near binding peaks of a transcription factor in ChIP experiments
Resource: https://maayanlab.cloud/chea3/

Genes (1095):
Abtb2, Cyyr1, Rtn4, Spry3, Pspc1, Irf5, Trmt1, Gdap1, Zcchc9, Klhl1, Cga, Sass6, Arrdc4, Snca, Ubiad1, Bach2, Hp1bp3, Kcnb1, Mcc, Cox11, Glcci1, Hint1, Col4a5, Lrrc58, Nup210,
Vnn1, Fbxl7, Spag5, Vezf1, Stk11, Gprasp1, Myh8, Abca2, Ptdss2, Eef1e1, Mbtps2, Kcnd3, Nbn, Vps37a, Carf, Gfm2, Kbtbd2, Bcor, Gsto1, Mga, Epb41l4a, Rgs1, Sprr2f, Slc10a4, Cd14,
Dst, Boll, Smcp, Ift57, Spata16, Slc25a16, Hbs1l, Khdrbs2, Epha7, Pik3c2a, Dync2li1, Phc3, Myoc, Furin, Cp, Itga9, Sumo3, Rpl10a, Anapc10, Maged2, Eaf2, Pld5, Wdr31, Ppp2r1a, Stag1,
Ccl20, Xpo4, Gsto2, Atad2, Rac1, Csnk1g1, Gosr2, Mab21l2, Ehmt1, Trim38, Ostm1, Zmpste24, Dazap1, Bche, Cutc, Minpp1, Heph, Uxt, Clpp, Tmed3, Purb, Mogat1, Impg1, C1ra, Tmem9b,
Colec10, Gpr85, Abcb11, Srp54a, Afm, Mgat2, Cul4a, Hyou1, F8, Slc16a1, Taf11, Rpp38, Epb41l3, Isl1, Homer1, Tshb, Sult1e1, Htr1a, Jag2, Clec3a, St8sia4, Cldn17, Usp2, Pde1a, Pln,
Gpc5, Map3k5, Pde4d, Chuk, Vcam1, Abra, Ndufa12, Cbx4, Plce1, Fmr1nb, Josd1, Dnajc16, Me2, Usp7, Ube4b, Setdb1, Gatad1, Spock3, Chm, Igsf11, Bambi, Nt5c1b, Tbx18, Dsc3, Gulp1,
Pcdhgb2, Lpgat1, Plcg1, Lipf, Glra3, Paqr9, Ranbp17, Abcc5, Nfib, Mad2l1, Krtap6-1, Pdha2, Tfb1m, Lmnb1, Kbtbd3, Nup160, Lrrc4, Cgrrf1, Ndufb3, Cpn1, Smad2, Blmh, Slc5a7, Add3, Gpr174,
Wdr36, Pdcd11, Pfn4, Klrc2, Mfn1, Iapp, C1qtnf2, Ddx3y, Plekhf2, Rfx3, Ephb6, Tdg, Ccr3, Adipoq, Smoc1, Nts, Asb5, Acbd3, Zbtb24, Mapk9, Mgll, Nsf, Brcc3, Pcdhga9, Fnbp1l,
Neo1, Eda2r, Zhx1, Tacc2, Rin3, Crisp2, Gabarapl1, Nek10, Rnf182, Vps54, Icos, Lmod2, Ifngr2, Prkra, Rax, Casq2, Ift74, Slc13a4, Pdxp, Morn2, Serpinb8, Brd1, Gnaq, Lsg1, Pop4, Prickle1,
Immp1l, Tex15, Bap1, Magi1, Cspg5, Agbl2, Grem2, Spata4, R3hdm1, Ythdf1, Cul1, Slitrk6, Trim31, Nagpa, Pcdhb7, Ssr1, Foxo1, Adarb2, Uck1, Osbpl10, Taar1, Cpa3, Psmc2, Tgfa, Rps6ka6, Birc3,
Taf7, Uty, Cpb1, Slc17a2, P2rx5, Spag9, Pabpc5, Mybl1, Stard6, Col3a1, Cmtm6, Sh3gl1, Rab33a, C1galt1c1, Ubqln4, Pias3, Gpr21, Immp2l, Esrrg, Chn1, Cggbp1, Vps13a, Egln2, Ube2j1, Cyc1,
Taf9b, Slc7a11, Tfg, Pdzrn3, Adcy5, Acot9, Taar9, Otud6b, Aga, Stk31, Irak1bp1, A2m, Tes, Nktr, Tcerg1, Oxa1l, Dtwd1, Nkx6-2, Tead4, Prpsap2, Phlda2, Cox8c, Pafah1b1, Sucnr1, Pcdhb10,
Pcdhb4, Gng10, Tbp, Zc3h6, Golt1b, Smarcc2, Pten, Cst3, Syt4, En2, Esd, Gnao1, Krtap9-1, Pmpcb, Il12rb2, Reps1, Dlx2, Tbca, Suv39h1, Mapk8ip1, Tubgcp2, Pcsk1n, Cndp2, Fbln2, Csde1,
Gps1, Rbbp6, Rhobtb3, Fhad1, Nme7, Ik, Pura, Ccdc3, E2f8, Stk24, Adamdec1, Ptpro, Slc15a2, Vsig4, Arih1, Cst8, Bmp5, Kcnj16, Wdr53, Nit2, Rwdd1, Aldh1a2, Commd2, Grin2d, Uchl5,
Bmp2, Mme, Yap1, Pop1, Ctnnd2, Fzd6, Sall3, Bmper, Klhl24, Vti1b, Kin, Alas2, Tsfm, Neu4, Tmem42, Slc35a3, Cdkal1, Spata9, Brf2, Dad1, Gca, Prkce, Esr1, Usp26, Chia1,
Ogn, Ube3c, Prss1, Stard3nl, Sprr3, Csnk1g3, Shox2, Ank3, Dffa, Lif, Lifr, Tjp1, Aloxe3, Tbx4, Angpt1, Pdc, Fbxw8, Slc7a8, Bri3, Muc19, Apc, Amfr, Nexn, Phtf2, Usp1, Ankrd28,
Atg3, Amelx, Arf1, Cnnm3, Gmds, Gng5, Gphn, Crygb, Rap2b, Slc30a8, Pik3ca, Fgd4, Smarca1, Slamf1, Grm5, Lrrn1, Wdr13, Trim59, Saa2, Slc25a3, Zc3h11a, Ccnj, Dcun1d1, Lce1m, Pcdhb14,
Alms1, Tnpo1, Trim23, Smchd1, Igbp1, Phf6, Brsk2, Vav3, Sftpa1, Osbpl2, Parp12, Pknox2, Myo1e, Stil, Mtss1, Cdkl4, Phospho2, Cebpb, Rps20, Serpini2, Irx4, Dio2, Sertad4, Ggnbp2, Gtf2h5,
Zbtb40, Ccl7, Cntn4, Dync1li1, Gpsm1, Slc30a4, Pcbp1, Dab2ip, Stag2, Gck, Gjd2, Afg2a, Bcl6, Nup43, Slc12a2, Stk39, Exosc9, Taar2, Xcr1, Atxn2l, Tiam1, Peli2, B2m, Fem1b, Mafa,
Galnt12, Ccdc54, Reep5, Adam21, Ccr9, Pggt1b, Atoh7, Pbxip1, Enpp6, Arl5b, Syn3, Pogz, Abcc6, Adprh, Lrrtm2, Traf3, Mia2, Tipin, Ppp3cb, Cdc50a, Taar6, Npnt, Lum, Actg1, Cacna1d,
Smpdl3a, Pdik1l, Polr2b, Ralgps2, Gdf10, F9, Dnajb4, Kif5a, Lrrc1, Unc5a, Psmc3, Fbxo34, Yipf7, Tmprss11f, Aspa, Ambn, Bag4, Moxd1, Wsb2, Tle1, G6pc2, Tmtc4, Pigl, Nkx2-6, Leng8,
Calm3, Cachd1, Tlr7, Prkab2, Dtnbp1, Eif1ax, Ppm1b, Cd3e, Scand1, Egfr, Scpep1, Mthfd2, Epm2a, Arl6, Azi2, Metap1, Col10a1, Trim13, Impact, Chrm2, Apobec2, Thyn1, Snx16, Rps27l, Taf6l,
Hspe1, Cdh4, Sesn1, Usp9x, Fgf14, Uspl1, Hic2, Nrip1, Rab21, Tspan13, Ctsg, Gpaa1, Ptpn2, Reck, Foxe1, Eef2k, Il1rl1, Sema6d, Col5a2, Zpbp, Dyrk1a, Nipa1, Cd200r1, Uhmk1, Zranb1,
Slc17a1, Mrpl17, Txnrd3, Serpina5, Tbc1d12, Coq2, Atp11b, Dmtf1, Serpind1, Egr2, Fcamr, Hps3, Pias4, Tatdn2, Ywhab, Cog7, Sp3, Tktl1, Fbxo4, Pdlim5, Cpne3, Il17d, Slitrk5, Zcchc8, Pus7,
Slc45a2, Rln1, Hsf1, Wac, Rhag, Snx13, Dock4, Rnf170, Prkdc, Hipk3, Trpv6, Sh3glb2, Cdc42ep3, Fzd3, Tro, Ankrd49, Jam2, Ppp1r12a, Synj2, Gnl3, Cacna2d1, Sidt2, Rcor2, Abcc10, Serinc1,
Zwint, Slc26a7, Eea1, Serpinb12, Lrrc19, Anp32a, Acvr1c, Esr2, Ifna13, Htra1, Ptpmt1, Pde1c, Bphl, Zbtb39, Bnc1, Arrdc2, Cfl2, Ifna14, Aggf1, Parp11, Gbe1, Slc25a36, Ugt2a2, Tmprss11d, Mrpl1,
Adora3, Peli1, Gmps, Nmbr, Adam32, Crb1, Nfil3, Cldn18, Prep, Clec1a, S100a9, Pclo, Usp14, Pmpca, Rbms2, Tomm34, Klhl5, Iars2, Dhx30, Myo3a, Lypd3, Plxna1, Gna12, Tmod3, Ccna2,
Gna11, Cyp17a1, Rai2, Gnaz, Taf9, Rhov, Foxn2, Tsnax, Barx1, Clcc1, Phf21a, Cnr1, Stk17b, Smap1, Nupr1, Prkcsh, Mtnr1a, Araf, Il10, Txnl1, Gpr34, Eif4a2, Rap1gds1, Npas2, Cldn2,
Pcbp2, Cybb, Hoxa13, Ifna6, Ext1, Rassf6, Gja3, Porcn, Slc7a13, Stmn2, Cstf2t, Brms1l, Slc25a12, Sec23b, Ptx3, Hsd3b1, Ripply1, Ifna5, Axin1, Ly96, Agbl3, Polr3e, P2ry12, Rcor3, Stx17,
Tagln3, Dnm1l, Fut9, Scn1b, Ttn, Vegfc, Ms4a10, Krtap16-1, Tyrp1, Gipc3, Ctla4, Zmynd11, Ptges2, Enam, Nploc4, Smarce1, Lmln, Chst9, Icmt, Cttnbp2, Phtf1, Hook2, Aig1, Znrf2, Dnttip2,
Adamtsl4, Stk38l, Fbxo8, Itgb3bp, Taf7l, Slitrk4, Psma2, Cysltr2, Rprm, Slc6a13, Prima1, Klf13, Nfatc1, Psmd2, Arr3, B3gat3, Fbxl4, Lrrc8a, Gjc1, Tm2d1, Tbc1d20, Tspan14, Cdc14b, Creb3l2, Hace1,
Camk2b, Slc12a1, Pdgfa, Wdr45, Tiparp, Xpo5, Piwil4, Glud1, Lonrf3, Arid4b, Serpinb7, Tbc1d10a, Rnase6, Dnttip1, Rnf133, Rsbn1, Rpl7l1, Csnk2a1, Prkaa1, Ppp1r1c, Acadsb, Cyp7a1, Nox3, B3galt2, Rbp4,
Hmx3, Mbl2, Mfap3l, Fgb, Slc25a26, Hsfy2, Calb1, Fshb, Rock2, Rabl3, Hook1, Birc2, Gch1, Pkn1, Bspry, Nmt2, Thoc1, Pcsk7, Larp6, Rnf149, Crtap, Fabp1, Tspan6, Mrgprx2, Myef2,
Prtg, Sprr2e, Dtx2, Cacna1b, Clk2, Sprr1b, Fnbp4, Stxbp1, Mbd3l2, Xkr6, Pcdhgb1, Ocln, Nucks1, Zdhhc15, Dcn, Marveld2, Ppp2r5a, Ttc14, Tnmd, Smarca5, Mcm8, Ranbp9, Mgat5b, Fabp2, Igfbpl1,
Ubp1, Acyp2, Nell2, Ube2d1, Chd6, Tekt2, Btbd1, Seh1l, Pbx1, Pou3f4, Prdx3, Ccdc82, Aicda, Uap1l1, Adrb1, Gng4, Vps41, Nxf2, Cyb5r2, Tanc1, Adra1b, Nab1, Serbp1, Tchhl1, Ddi2,
Rpusd2, Armcx2, Atxn7, Nol10, Tor1aip1, Fut8, Lin28b, Lmbrd1, Chrac1, Tacc1, Batf, Grik2, Clec4d, Nras, Gpr119, St6galnac2, Glra2, Mbp, Tex12, Akt1, Vip, Nrg4, Golph3l, Dio3, Cfh,
Rasef, Sycp1, Cnnm1, Gprin1, Actr3, Tbx22, Stard8, Plscr1, Pot1a, Rps27, Ptpn4, Kif15, Etv5, Psmf1, Zic5, Slc6a17, Trps1, Mapk10, Dynlt3, Grsf1, Dag1, Slc17a6, Lancl2, Zfx, Atic,
Sdf4, Slc8a1, Fndc3b, Vtcn1, Ubap2, Barhl1, Mtbp, Hdgf, Rpgr, Nusap1, Ppm1l, Veph1, Fxyd1, Igfbp3, Mib1, Arhgap6, Rerg, Ttc3, Rpl26, Aste1, S100g, Uqcrb, Gpr37, Lancl3, Pdcd6ip,
Dzip1l, Atg4a, Pkig, Kcnab1, Glce, Pcdh18, Ube2f, Kcnj6, Herc3, Ssr3, Hunk, Slc35e3, B3gnt5, Rexo2, Tbl1xr1, Prh1, Cdh1, Leo1, Lep, Tyr, Wdr33, Insig2, Slc4a7, Slc35e4, Cxcl9,
Mos, Rabgap1, Drp2, Ubtd1, Donson, Wnt9a, Dctn4, Galnt1, Pkdrej, Pi4k2a, Clk4, Dmgdh, Snrpe, Cbx5, Edem1, Kcnk15, Jag1, Gypa, Hmgn3, Lrrc28, Crispld1, Rnf4, Repin1, St6galnac3, Epc2,
Gabpa, Sap30, Spg7, Tk2, Rnf128, Ahi1, Gpr171, Zfhx4, Dgkk, Spag16, Klf12, Rpl30, Bub3, Fjx1, Trim8, Endod1, Dus4l, Casp1, Sdsl, Hrh4, Cpox, Fbxo33, Armcx1, Tnfaip8, Phkb,
Cbl, Olfml2b, Tusc1, Krtap6-2, Commd8, Vdac3, Slc39a12, Gpr87, Slc29a4, Hs3st3b1, Elavl2, Pxt1, Sytl5, Mrgprx1, Hif1a, Crot, Snx25, Gab3, Rnf146, Blvra, Hibadh, Cdh22, Dpm1, Usp44, Ap4b1,
Acoxl, Cdcp1, Cngb3, Socs6, Ctbp1, Agr2, Ngly1, Pla2g12a, Ikbkg, Tceal8, Dlx4, Pcdhb5, Yipf5, Xrcc1, Dmd, Cobl, Cables1, Vapa, Uqcrfs1, Tmprss11e, Ap3b1, Calcr, Tcp11, Syt9, Fbxo7,
Mtmr2, Nsdhl, Eif4g2, Rbl1, Egr1, Fbxl5, Insm2, Inpp5a, Syt1, Ubb, Muc15, Slc7a4, Copa, Aqp11, Pon2, Eef1b2, Mrps23

Gene list: RCOR1 19997604 ChIP-ChIP NEURONS Mouse
Study: PMID:19997604
